EBI3
Homo sapiens, Harmonizome dataset Pathway Commons Protein-Protein Interactions

Epstein-Barr virus induced 3. This gene was identified by its induced expression in B lymphocytes in response Epstein-Barr virus infection. It encodes a secreted glycoprotein belonging to the hematopoietin receptor family, and heterodimerizes with a 28 kDa protein to form interleukin 27 (IL-27). IL-27 regulates T cell and inflammatory responses, in part by activating the Jak/STAT pathway of CD4+ T cells. [provided by RefSeq, Sep 2008] (NCBI Entrez Gene Database, 10148)

Link: http://www.ncbi.nlm.nih.gov/gene/10148
Set type: interacting protein
Association: protein-protein associations from low-throughput or high-throughput protein-protein interaction data
Measurement: association by data aggregation

Genes (12):
IL27 MDFI CANX GOSR1 SMAD3 STAT4 IL12A STAT1 IL27RA STAT2 STAT3 STAT5A
